# STK38 (serine/threonine kinase 38)

Organism: Homo sapiens
Source: KEA3, BioGRID 2021 library
Content: binding partners from BioGRID

Interacting proteins (91):
PDS5B, NPM1, GAN, CRK, CRBN, MAGOH, YWHAZ, EGFR, H3C6, SNAI1, EWSR1, BCAR1, ARRB1, CAV1, RC3H1, MAP3K1, HERC5, EMC4, RAB5A, MOB1A, VIRMA, H2BC21, CTDP1, ID2, PEBP1,
CALM1, H2AC20, TRIM6, RNF31, GBF1, SENP2, ZFP36L2, CDH1, PLEKHA4, CYLD, LCK, CAV2, MAPKAP1, BRD4, SNCA, CDK19, GRK5, TRIM14, BANP, RICTOR, MOB1B, ZNF598, HSP90AA1, CIC, NIPBL,
SKI, MAP3K2, EIF4A3, STK38, PSMD14, LARP7, MAU2, HEY1, SOCS2, SH3GL3, YWHAB, CDK8, KCNJ2, UBE2M, MTOR, VHL, AGO3, TRAF3, MAP2K1, S100B, MYSM1, GAB2, SMURF1, FAF1, MARVELD2,
NCK1, TRIM25, MEPCE, NOTCH1, PRKCZ, ISG15, CDCA5, TCF3, CCNB1, FBXO6, ARRB2, MPP1, MOB2, BECN1, ZBTB1, HRAS
